Organism: Gallus gallus
Source: Gene Ontology annotations
Aspect: biological process
Evidence codes: IEA electronic annotation

Genes annotated directly (1):
- BEST1 (bestrophin 1): involved in, IEA

GO term: gamma-aminobutyric acid secretion, neurotransmission
The regulated release of gamma-aminobutyric acid by a cell, in which the gamma-aminobutyric acid acts as a neurotransmitter.
Identifier: GO:0061534
Parent terms: is a neurotransmitter secretion; is a gamma-aminobutyric acid secretion; part of synaptic transmission, GABAergic
